regulation of centriole-centriole cohesion (GO:0030997)
Homo sapiens, miEAA, GO Annotations indirect mature

microRNAs (50):
hsa-miR-34a-3p, hsa-miR-122b-5p, hsa-miR-34a-5p, hsa-miR-155-5p, hsa-miR-506-5p, hsa-miR-214-3p, hsa-miR-320a-3p, hsa-miR-221-3p, hsa-miR-548l, hsa-miR-5586-3p, hsa-miR-370-3p, hsa-miR-7108-5p, hsa-miR-744-5p, hsa-miR-3688-5p, hsa-miR-875-5p, hsa-miR-532-3p, hsa-miR-1226-3p, hsa-miR-3973, hsa-miR-101-3p, hsa-miR-183-3p, hsa-miR-375-3p, hsa-miR-4255, hsa-miR-885-5p, hsa-miR-8062, hsa-miR-200a-5p,
hsa-miR-124-3p, hsa-miR-4765, hsa-miR-607, hsa-miR-150-3p, hsa-miR-34b-5p, hsa-miR-30a-5p, hsa-miR-484, hsa-miR-222-3p, hsa-miR-3144-3p, hsa-miR-4474-3p, hsa-miR-331-3p, hsa-miR-520g-3p, hsa-miR-200a-3p, hsa-miR-181a-5p, hsa-miR-512-5p, hsa-miR-34c-3p, hsa-miR-615-3p, hsa-miR-520h, hsa-miR-142-3p, hsa-miR-891a-3p, hsa-miR-3162-3p, hsa-miR-624-3p, hsa-miR-5010-3p, hsa-miR-2113, hsa-miR-7849-3p
